Organism: Homo sapiens
Source: GenCC gene-disease validity submissions

Genes (1):
- EDN3 (endothelin 3): moderate (semidominant, Ambry Genetics); moderate (autosomal recessive, Ambry Genetics); moderate (autosomal recessive, ClinGen) PMID:8001160 PMID:8630502; limited (autosomal dominant, ClinGen) PMID:10231870 PMID:11303518; 4 more

Disease: Waardenburg syndrome type 4B
Identifier: MONDO:0013201
